Ulobetasol propionate
Homo sapiens, DSigDB

Evidence: approved drug, PubChem bioassay activity

Targets (4):
- AHR (aryl hydrocarbon receptor): Potency 3.3491 uM
- AR (androgen receptor): Potency 0.0007 uM; Ratio Potency (uM) 0.952052 uM; Potency 1.693 uM; Ratio Potency (uM) 11.9856 uM
- NR3C1 (nuclear receptor subfamily 3 group C member 1): Ratio Potency (uM) 0.00065081 uM
- TDP1 (tyrosyl-DNA phosphodiesterase 1): Potency 18.8375 uM
